Proteins Involved in Erectile Dysfunction
Homo sapiens, Enrichr library Elsevier Pathway Collection

Set type: genes taking part in a curated pathway
Resource: http://www.transgene.ru/disease-pathways/

Genes (44):
- ACE (angiotensin I converting enzyme)
- ADORA2B (adenosine A2b receptor)
- ADRB3 (adrenoceptor beta 3)
- AGT (angiotensinogen)
- AGTR1 (angiotensin II receptor type 1)
- ANGPT1 (angiopoietin 1)
- ARG2 (arginase 2)
- BAK1 (BCL2 antagonist/killer 1)
- BAX (BCL2 associated X, apoptosis regulator)
- BCL2 (BCL2 apoptosis regulator)
- BCL2L1 (BCL2 like 1)
- CAV1 (caveolin 1)
- DRD3 (dopamine receptor D3)
- EDN1 (endothelin 1)
- EDNRA (endothelin receptor type A)
- EDNRB (endothelin receptor type B)
- FGF2 (fibroblast growth factor 2)
- GUCA2B (guanylate cyclase activator 2B)
- HMOX1 (heme oxygenase 1)
- IGFBP3 (insulin like growth factor binding protein 3)
- IL6 (interleukin 6)
- MAPK3 (mitogen-activated protein kinase 3)
- MC4R (melanocortin 4 receptor)
- NINJ1 (ninjurin 1)
- NOS1 (nitric oxide synthase 1)
- NOS2 (nitric oxide synthase 2)
- NOS3 (nitric oxide synthase 3)
- NTRK1 (neurotrophic receptor tyrosine kinase 1)
- OGT (O-linked N-acetylglucosamine (GlcNAc) transferase)
- ORAI1 (ORAI calcium release-activated calcium modulator 1)
- PARP1 (poly(ADP-ribose) polymerase 1)
- PDE5A (phosphodiesterase 5A)
- PRKG1 (protein kinase cGMP-dependent 1)
- PRL (prolactin)
- RHOA (ras homolog family member A)
- ROCK1 (Rho associated coiled-coil containing protein kinase 1)
- ROCK2 (Rho associated coiled-coil containing protein kinase 2)
- S1PR1 (sphingosine-1-phosphate receptor 1)
- SHH (sonic hedgehog signaling molecule)
- STIM1 (stromal interaction molecule 1)
- TGFB1 (transforming growth factor beta 1)
- TNF (tumor necrosis factor)
- TRPC6 (transient receptor potential cation channel subfamily C member 6)
- VEGFA (vascular endothelial growth factor A)
